# cytokine receptor activity

Organism: Mus musculus
Source: miEAA, miRPathDB GO Molecular function mature

microRNAs (1):
- mmu-miR-122-5p
